Organism: Homo sapiens
Source: miEAA, NPInter mature

microRNAs (33):
- hsa-miR-4312
- hsa-miR-939-5p
- hsa-miR-3666
- hsa-miR-646
- hsa-miR-365b-3p
- hsa-miR-151b
- hsa-miR-302d-3p
- hsa-miR-19b-1-5p
- hsa-miR-369-3p
- hsa-miR-524-3p
- hsa-miR-516b-3p
- hsa-miR-1291
- hsa-miR-214-5p
- hsa-miR-1915-3p
- hsa-miR-454-3p
- hsa-miR-532-3p
- hsa-miR-130a-3p
- hsa-miR-877-3p
- hsa-miR-657
- hsa-miR-365a-3p
- hsa-miR-1296-5p
- hsa-miR-107
- hsa-miR-516a-3p
- hsa-miR-373-3p
- hsa-miR-3150a-3p
- hsa-miR-940
- hsa-miR-106a-3p
- hsa-miR-613
- hsa-miR-1193
- hsa-miR-103a-2-5p
- hsa-miR-151a-3p
- hsa-miR-873-5p
- hsa-miR-520d-3p

microRNA set: DCTN3
